Tyrosine-protein kinase Lyn (JTK8)
Therapeutic Target Database, clinical trial target

Gene: LYN
Synonyms: p56Lyn; p53Lyn; V-yes-1 Yamaguchi sarcoma viral related oncogene homolog; Lck/Yes-related novel protein tyrosine kinase
Class: Kinase
EC number: EC 2.7.10.2
Function: Functions primarily as negative regulator, but can also function as activator, depending on the context. Required for the initiation of the B-cell response, but also for its down-regulation and termination. Plays an important role in the regulation of B-cell differentiation, proliferation, survival and apoptosis, and is important for immune self-tolerance. Acts downstream of several immune receptors, including the B-cell receptor, CD79A, CD79B, CD5, CD19, CD22, FCER1, FCGR2, FCGR1A, TLR2 and TLR4. Plays a role in the inflammatory response to bacterial lipopolysaccharide. Mediates the responses to cytokines and growth factors in hematopoietic progenitors, platelets, erythrocytes, and in mature myeloid cells, such as dendritic cells, neutrophils and eosinophils. Acts downstream of EPOR, KIT, MPL, the chemokine receptor CXCR4, as well as the receptors for IL3, IL5 and CSF2. Plays an important role in integrin signaling. Regulates cell proliferation, survival, differentiation, migration, adhesion, degranulation, and cytokine release. Down-regulates signaling pathways by phosphorylation of immunoreceptor tyrosine-based inhibitory motifs (ITIM), that then serve as binding sites for phosphatases, such as PTPN6/SHP-1, PTPN11/SHP-2 and INPP5D/SHIP-1, that modulate signaling by dephosphorylation of kinases and their substrates. Phosphorylates LIME1 in response to CD22 activation. Phosphorylates BTK, CBL, CD5, CD19, CD72, CD79A, CD79B, CSF2RB, DOK1, HCLS1, LILRB3/PIR-B, MS4A2/FCER1B, SYK and TEC. Promotes phosphorylation of SIRPA, PTPN6/SHP-1, PTPN11/SHP-2 and INPP5D/SHIP-1. Mediates phosphorylation of the BCR-ABL fusion protein. Required for rapid phosphorylation of FER in response to FCER1 activation. Mediates KIT phosphorylation. Acts as an effector of EPOR (erythropoietin receptor) in controlling KIT expression and may play a role in erythroid differentiation during the switch between proliferation and maturation. Depending on the context, activates or inhibits several signaling cascades. Regulates phosphatidylinositol 3-kinase activity and AKT1 activation. Regulates activation of the MAP kinase signaling cascade, including activation of MAP2K1/MEK1, MAPK1/ERK2, MAPK3/ERK1, MAPK8/JNK1 and MAPK9/JNK2. Mediates activation of STAT5A and/or STAT5B. Phosphorylates LPXN on 'Tyr-72'. Kinase activity facilitates TLR4-TLR6 heterodimerization and signal initiation. Non-receptor tyrosine-protein kinase that transmits signals from cell surface receptors and plays an important role in the regulation of innate and adaptive immune responses, hematopoiesis, responses to growth factors and cytokines, integrin signaling, but also responses to DNA damage and genotoxic agents.

Drugs by highest clinical status
Phase 2: Bafetinib (modulator)
Phase 1: JNJ-26483327 (inhibitor)
Patented: Alkynyl-substituted pyrimidinyl-pyrrole derivative 1 (inhibitor)
Investigative: PMID17600705C23 (inhibitor); NG-25 (inhibitor)
